Gene set: PMC4636410-peerj-03-1284-s001.doc-0-Down-Regulated Genes
Species: Homo sapiens
Database: Enrichr library Rummagene signatures
Study: PMC4636410
Set type: gene sets mined from supplementary tables of open-access papers
Resource: https://rummagene.com/

Labelled down (32):
- THBS1 (thrombospondin 1)
- TYRO3 (TYRO3 protein tyrosine kinase)
- THSD7A (thrombospondin type 1 domain containing 7A)
- HOXD1 (homeobox D1)
- PTPRO (protein tyrosine phosphatase receptor type O)
- PLA2R1 (phospholipase A2 receptor 1)
- PTPRD (protein tyrosine phosphatase receptor type D)
- VEGFA (vascular endothelial growth factor A)
- ST3GAL6 (ST3 beta-galactoside alpha-2,3-sialyltransferase 6)
- SEMA5A (semaphorin 5A)
- GMDS (GDP-mannose 4,6-dehydratase)
- HSPA12A (heat shock protein family A (Hsp70) member 12A)
- NEBL (nebulette)
- DPYSL3 (dihydropyrimidinase like 3)
- CLIC5 (CLIC family member 5)
- MGAT5 (alpha-1,6-mannosylglycoprotein 6-beta-N-acetylglucosaminyltransferase)
- F3 (coagulation factor III, tissue factor)
- CRIM1 (cysteine rich transmembrane BMP regulator 1)
- DPP6 (dipeptidyl peptidase like 6)
- F2R (coagulation factor II thrombin receptor)
- PLCE1 (phospholipase C epsilon 1)
- AIF1 (allograft inflammatory factor 1)
- PAM (peptidylglycine alpha-amidating monooxygenase)
- FGF1 (fibroblast growth factor 1)
- FRY (FRY microtubule binding protein)
- IQGAP2 (IQ motif containing GTPase activating protein 2)
- CDS1 (CDP-diacylglycerol synthase 1)
- TNNC1 (troponin C1, slow skeletal and cardiac type)
- FOXC1 (forkhead box C1)
- MME (membrane metalloendopeptidase)
- BMP2 (bone morphogenetic protein 2)
- GAS1 (growth arrest specific 1)
